# PMC10273900-pat-0090-0166-s01.pdf-19-TP53 TP53

Organism: Homo sapiens
Source: Enrichr library Rummagene transcription factors
Set type: gene sets mined from supplementary tables of open-access papers
Resource: https://rummagene.com/

Genes (12):
FBXW7, MET, AKT1, ATM, PIK3CA, SMAD4, NRAS, KRAS, PTEN, APC, TP53, BRAF

Study: PMC10273900
